Relations of Homo sapiens EPHX4 in curated interaction databases, through Pathway Commons

EPHX4 interacts with ARMC6 (BioGRID) [PMID 33961781]; CCNF (BioGRID) [PMID 36114006]; CD3D (BioGRID) [PMID 33961781]; CDSN (BioGRID) [PMID 33961781]; CGRRF1 (BioGRID) [PMID 26186194, 33961781]; GPR182 (BioGRID) [PMID 33961781]; GPR45 (BioGRID) [PMID 33961781]; HLA-C (BioGRID) [PMID 33961781]; HS2ST1 (BioGRID) [PMID 33961781]; KLK7 (BioGRID) [PMID 33961781]; MFSD4A (BioGRID) [PMID 33961781]; PBXIP1 (BioGRID) [PMID 33961781]; PCDHA12 (BioGRID) [PMID 33961781]; PCDHB3 (BioGRID) [PMID 33961781]; RBM6 (BioGRID) [PMID 33961781]; RNASE7 (BioGRID) [PMID 33961781]; SBSN (BioGRID) [PMID 33961781]; SERPINA12 (BioGRID) [PMID 33961781]; SERPINB7 (BioGRID) [PMID 33961781]; TMEM14B (IntAct/BioGRID) [PMID 32296183]; TMEM59 (BioGRID) [PMID 33961781]; TSPAN15 (BioGRID) [PMID 33961781]; TTYH1 (BioGRID) [PMID 33961781].